# positive regulation of glycolytic process through fructose-6-phosphate

Organism: Mus musculus
Source: Gene Ontology annotations
Aspect: biological process
Evidence codes: ISO sequence orthology

Any process that activates or increases the frequency, rate or extent of glycolytic process through fructose-6-phosphate.

Genes annotated directly (1):
- Pfkfb1 (6-phosphofructo-2-kinase/fructose-2,6-biphosphatase 1): involved in, ISO

Identifier: GO:1904540
Synonyms: positive regulation of glycolysis through fructose-6-phosphate; up regulation of glycolysis through fructose-6-phosphate; up regulation of glycolytic process through fructose-6-phosphate; up-regulation of glycolysis through fructose-6-phosphate; up-regulation of glycolytic process through fructose-6-phosphate; upregulation of glycolysis through fructose-6-phosphate
Parent terms: is a positive regulation of glycolytic process
Regulates: positively regulates glycolytic process through fructose-6-phosphate
